Organism: Mus musculus
Source: miEAA, GO Annotations indirect mature

microRNAs (20):
mmu-let-7b-5p, mmu-miR-124-3p, mmu-miR-132-3p, mmu-miR-136-5p, mmu-miR-1894-5p, mmu-miR-190a-5p, mmu-miR-1954, mmu-miR-1960, mmu-miR-212-3p, mmu-miR-297a-5p, mmu-miR-302c-3p, mmu-miR-324-3p, mmu-miR-329-3p, mmu-miR-346-5p, mmu-miR-362-3p, mmu-miR-425-5p, mmu-miR-452-3p, mmu-miR-466i-3p, mmu-miR-541-5p, mmu-miR-9-5p

microRNA set: deubiquitinase activity (GO:0101005)
